Gene set: coronary vasculature morphogenesis (GO:0060977)
Species: Danio rerio
Database: FishEnrichr library GO Biological Process GeneRIF Predicted zscore
Set type: genes predicted for the term from their co-expression with genes already linked to it

Genes (108):
- ackr3b (atypical chemokine receptor 3b)
- actn2b (actinin, alpha 2b)
- acvrl1 (activin A receptor like type 1)
- amotl2a (angiomotin like 2a)
- aqp8a.1 (aquaporin 8a, tandem duplicate 1)
- ascl1a (achaete-scute family bHLH transcription factor 1a)
- atf6 (activating transcription factor 6)
- boc (BOC cell adhesion associated, oncogene regulated)
- cav1 (caveolin 1)
- cav3 (caveolin 3)
- ccdc80 (coiled-coil domain containing 80)
- cdh2 (cadherin 2, type 1, N-cadherin (neuronal))
- cdh5 (cadherin 5)
- cdkn1ca (cyclin dependent kinase inhibitor 1Ca)
- cdon (cell adhesion associated, oncogene regulated)
- cemip2 (cell migration inducing hyaluronidase 2)
- cldn5a (claudin 5a)
- col18a1a (collagen type XVIII alpha 1 chain a)
- crabp2a (cellular retinoic acid binding protein 2, a)
- creb3l2 (cAMP responsive element binding protein 3 like 2)
- crip2 (cysteine rich protein 2)
- dbx1b (developing brain homeobox 1b)
- dla (deltaA)
- dld (deltaD)
- dll4 (delta like canonical Notch ligand 4)
- dtnba (dystrobrevin, beta a)
- dusp6 (dual specificity phosphatase 6)
- ednraa (endothelin receptor type Aa)
- egfl7 (EGF like domain multiple 7)
- egfra (epidermal growth factor receptor a (erythroblastic leukemia viral (v-erb-b) oncogene homolog, avian))
- eng (endoglin)
- fgfr2 (fibroblast growth factor receptor 2)
- fosl2 (FOS like 2, AP-1 transcription factor subunit)
- foxc1a (forkhead box C1a)
- foxc1b (forkhead box C1b)
- frem1b (Fras1 related extracellular matrix 1b)
- gas6 (growth arrest specific 6)
- gata5 (GATA binding protein 5)
- gli2a (GLI family zinc finger 2a)
- gpc4 (glypican 4)
- heg1 (heart development protein with EGF like domains 1)
- hes1 (hes family bHLH transcription factor 1)
- hey2 (hes related family bHLH transcription factor with YRPW motif 2)
- hoxd4a (homeobox D4a)
- hspb11 (heat shock protein, alpha-crystallin-related, b11)
- hspb7 (heat shock protein family B (small) member 7)
- hspg2 (heparan sulfate proteoglycan 2)
- igf2b (insulin like growth factor 2b)
- igf2bp1 (insulin like growth factor 2 mRNA binding protein 1)
- il4r.1 (interleukin 4 receptor, tandem duplicate 1)
- inppl1a (inositol polyphosphate phosphatase like 1a)
- itga5 (integrin subunit alpha 5)
- jam3b (junctional adhesion molecule 3b)
- jdp2b (Jun dimerization protein 2b)
- kdm6ba (lysine demethylase 6Ba)
- kdr (kinase insert domain receptor (a type III receptor tyrosine kinase))
- kdrl (kinase insert domain receptor like)
- klf6a (KLF transcription factor 6a)
- lamb1a (laminin subunit beta 1a)
- ldb3a (LIM domain binding 3a)
- lrrc39 (leucine rich repeat containing 39)
- mdka (midkine a)
- meis1b (Meis homeobox 1 b)
- msna (moesin a)
- msrb3 (methionine sulfoxide reductase B3)
- mustn1b (musculoskeletal, embryonic nuclear protein 1b)
- myo1cb (myosin Ic, paralog b)
- myod1 (myogenic differentiation 1)
- net1 (neuroepithelial cell transforming 1)
- neurog1 (neurogenin 1)
- nkx2-5 (NK2 homeobox 5)
- notch1b (notch receptor 1b)
- notch3 (notch receptor 3)
- nppa (natriuretic peptide A)
- nppb (natriuretic peptide B)
- nr2f1a (nuclear receptor subfamily 2, group F, member 1a)
- pard6gb (par-6 family cell polarity regulator gamma b)
- plod1a (procollagen-lysine, 2-oxoglutarate 5-dioxygenase 1a)
- popdc2 (popeye domain cAMP effector 2)
- rhoua (ras homolog family member Ua)
- robo4 (roundabout, axon guidance receptor, homolog 4 (Drosophila))
- rpl36 (ribosomal protein L36)
- s1pr1 (sphingosine-1-phosphate receptor 1)
- selenon (selenoprotein N)
- serpinh1b (serpin peptidase inhibitor, clade H (heat shock protein 47), member 1b)
- six1b (SIX homeobox 1b)
- slit3 (slit homolog 3 (Drosophila))
- smad1 (SMAD family member 1)
- smo (smoothened, frizzled class receptor)
- smyd1b (SET and MYND domain containing 1b)
- socs3a (suppressor of cytokine signaling 3a)
- sox18 (SRY-box transcription factor 18)
- sox7 (SRY-box transcription factor 7)
- spry4 (sprouty homolog 4 (Drosophila))
- srgap2 (SLIT-ROBO Rho GTPase activating protein 2)
- sulf1 (sulfatase 1)
- tcf21 (transcription factor 21)
- tgfb3 (transforming growth factor, beta 3)
- tmem88a (transmembrane protein 88 a)
- tnnt2a (troponin T type 2a (cardiac))
- tpm4a (tropomyosin 4a)
- trpv4 (transient receptor potential cation channel, subfamily V, member 4)
- unc45b (unc-45 myosin chaperone B)
- wls (Wnt ligand secretion mediator)
- wnt4 (wingless-type MMTV integration site family, member 4)
- yap1 (Yes1 associated transcriptional regulator)
- zbtb16a (zinc finger and BTB domain containing 16a)
- zeb1b (zinc finger E-box binding homeobox 1b)
